lichen planus, oral
Homo sapiens, Harmonizome dataset GAD Gene-Disease Associations

Set type: disease
Association: gene-disease associations curated from genetic association studies
Measurement: genetic association by data aggregation from genome-wide association and other genetic association studies

Genes (19):
CYP2C19 CYP2C9 CYP2D6 FCAR FCGR2A FCGR2B FCGR3B IFNG IL10 IL1A IL1B IL1RN IL2 IL4 IL6 MMP1 TGFB1 TNF TNFRSF1B
